Organism: Homo sapiens
Source: DSigDB
Evidence: PubChem bioassay activity

Targets (4):
- AHR (aryl hydrocarbon receptor): AhR Potency (uM) 26.278 uM; Potency 48.5577 uM
- AR (androgen receptor): Ratio Potency (uM) 7.76062 uM; AR Potency (uM) 43.2771 uM
- VDR (vitamin D receptor): Potency 22.3872 uM
- CYP19A1 (cytochrome P450 family 19 subfamily A member 1)

Compound: FENITROTHION
